# hydroxyacylglutathione hydrolase activity (GO:0004416)

Organism: Mus musculus
Source: miEAA, GO Annotations indirect mature

microRNAs (1):
- mmu-miR-124-3p
